immature T cell proliferation in thymus
Homo sapiens, miEAA, miRPathDB GO Biological process mature

microRNAs (1):
hsa-miR-326
